Organism: Canis lupus familiaris
Source: Gene Ontology annotations
Aspect: molecular function
Evidence codes: IBA biological aspect of ancestor; IEA electronic annotation

Genes annotated directly (1):
- PTGIR: enables, IBA; IEA

GO term: prostacyclin receptor activity
Combining with prostacyclin (PGI(2)) to initiate a change in cell activity.
Identifier: GO:0016501
Synonyms: PGI(2) receptor activity; prostaglandin I receptor activity
Parent terms: is a prostaglandin receptor activity
